microRNA set: negative regulation of regulatory T cell differentiation (GO:0045590)
Species: Homo sapiens
Database: miEAA, GO Annotations mature

microRNAs (2):
hsa-miR-21-5p, hsa-miR-30b-5p
